# TG(18:4(6Z,9Z,12Z,15Z)/20:2n6/o-18:0)

Organism: Homo sapiens
Source: Harmonizome dataset HMDB Metabolites of Enzymes
Set type: metabolite
Association: protein-metabolite associations by manual literature curation
Measurement: association by literature curation

Genes (34):
APOA1, APOA4, APOA5, APOB, APOC3, APOE, CD36, CEL, CES1, CETP, CPT1A, CPT1B, CPT2, DGAT1, DGAT2, LIPA, LIPC, LIPE, LIPF, LIPG, LPL, MGLL, MOGAT1, MOGAT2, MOGAT3,
MTTP, P4HB, PLB1, PNLIP, PNLIPRP1, PNLIPRP2, PNPLA3, PNPLA4, SLC27A1

Link: http://www.hmdb.ca/metabolites/HMDB55464
